glycerol metabolic process
Dictyostelium discoideum, Gene Ontology annotations

The chemical reactions and pathways involving glycerol, 1,2,3-propanetriol, a sweet, hygroscopic, viscous liquid, widely distributed in nature as a constituent of many lipids.

Identifier: GO:0006071
Synonyms: glycerol metabolism
Parent terms: is a carbohydrate metabolic process; is a polyol metabolic process
Child terms with annotated genes: glycerol catabolic process (4)
Aspect: biological process
Evidence codes: IBA biological aspect of ancestor; IEA electronic annotation

Genes annotated directly (2):
- DDB_G0278551 (hypothetical protein): involved in, IBA
- DDB_G0280371 (hypothetical protein): involved in, IBA

Genes annotated directly: involved in, IEA (5):
- DDB_G0271374 (hypothetical protein)
- DDB_G0272807 (hypothetical protein)
- DDB_G0273949 (hypothetical protein)
- DDB_G0290085 (hypothetical protein)
- dhak (dihydroxyacetone kinase)

Further genes annotated to more specific terms (1):
- DDB_G0283951 (hypothetical protein)
